Organism: Canis lupus familiaris
Source: Gene Ontology annotations
Aspect: molecular function
Evidence codes: IBA biological aspect of ancestor; IEA electronic annotation; ISS sequence or structural similarity

Genes annotated directly (1):
- ARSK (arylsulfatase family member K): enables, IEA; ISS; IBA

GO term: glucuronate-2-sulfatase activity
Catalysis of the hydrolysis of the 2-sulfate groups of the 2-O-sulfo-D-glucuronate residues of chondroitin sulfate, heparin and heparitin sulfate.
Identifier: GO:0015024
Synonyms: glucuronate-2-sulphatase activity
Parent terms: is a sulfuric ester hydrolase activity
